# nucleotide-binding oligomerization domain containing 1 signaling pathway

Organism: Sus scrofa
Source: Gene Ontology annotations
Aspect: biological process
Evidence codes: IEA electronic annotation

The series of molecular signals initiated by the binding of a ligand (such as a bacterial peptidoglycan) to a cytoplasmic nucleotide-binding oligomerization domain containing 1 (NOD1) protein receptor, and ending with regulation of a downstream cellular process.

Genes annotated directly (2):
- RIPK2 (receptor interacting serine/threonine kinase 2): involved in, IEA
- XIAP (X-linked inhibitor of apoptosis): involved in, IEA

Identifier: GO:0070427
Synonyms: NOD1 signaling pathway; nucleotide-binding oligomerization domain containing 1 signalling pathway
Parent terms: is a nucleotide-binding domain, leucine rich repeat containing receptor signaling pathway
